Organism: Homo sapiens
Source: Harmonizome dataset DisGeNET Gene-Disease Associations
Set type: disease
Association: gene-disease associations curated from genetic association studies
Measurement: genetic association by data aggregation from genome-wide association and other genetic association studies

Genes (38):
ATXN2, BACH2, CCR2, CCR5, CD38, CSN2, CTLA4, DPP4, DSPP, FABP5, FOXP3, FTO, GAD1, GAD2, GCG, GPT, HLA-DOA, HLA-DQA1, HLA-DQB1, HLA-DRB1, HNF4A, IFNG, IL18, IL6, INS,
INS-IGF2, KDM4C, LAD1, MICA, PDE4B, PTPN22, SH2B3, SOST, SOX13, SUMO4, SUV39H2, TCF7L2, TSPAN7

Set: Latent Autoimmune Diabetes In Adults
Link: https://www.disgenet.org/browser/0/1/0/C1739108
